# BL2420 (DHX36)

Organism: Homo sapiens
Source: Harmonizome dataset NURSA Protein Complexes
Set type: protein complex
Association: protein-protein complex associations by identification of protein in complex recovered using IP-MS
Measurement: protein complex by immuno-precipitation followed by mass spectrometry

Genes (39):
- FHL3 (four and a half LIM domains 3)
- EXOSC2 (exosome component 2)
- SPOPL (speckle type BTB/POZ protein like)
- RPS8 (ribosomal protein S8)
- ABCA2 (ATP binding cassette subfamily A member 2)
- HNRNPU (heterogeneous nuclear ribonucleoprotein U)
- SERPINC1 (serpin family C member 1)
- SYNPO (synaptopodin)
- FLNA (filamin A)
- EXOSC4 (exosome component 4)
- CBR1 (carbonyl reductase 1)
- DHX36 (DEAH-box helicase 36)
- PHTF1 (putative homeodomain transcription factor 1)
- RPL8 (ribosomal protein L8)
- TUBB (tubulin beta class I)
- HSPA1B (heat shock protein family A (Hsp70) member 1B)
- NPM1 (nucleophosmin 1)
- TUBB4B (tubulin beta 4B class IVb)
- PRKG2 (protein kinase cGMP-dependent 2)
- HSPA5 (heat shock protein family A (Hsp70) member 5)
- RPL7 (ribosomal protein L7)
- HSPA8 (heat shock protein family A (Hsp70) member 8)
- ACTG1 (actin gamma 1)
- NAT10 (N-acetyltransferase 10)
- DHX57 (DExH-box helicase 57)
- EXOSC10 (exosome component 10)
- HUWE1 (HECT, UBA and WWE domain containing E3 ubiquitin protein ligase 1)
- SSB (small RNA binding exonuclease protection factor La)
- TUBA3E (tubulin alpha 3e)
- TOP2A (DNA topoisomerase II alpha)
- POLR1A (RNA polymerase I subunit A)
- ARMC7 (armadillo repeat containing 7)
- NUCLEOLIN (nucleolin multifunctional protein)
- ACP2 (acid phosphatase 2, lysosomal)
- LILRB2 (leukocyte immunoglobulin like receptor B2)
- RPS4X (ribosomal protein S4 X-linked)
- HSPB1 (heat shock protein family B (small) member 1)
- PLEKHM1 (pleckstrin homology and RUN domain containing M1)
- TUBB2A (tubulin beta 2A class IIa)
